Organism: Homo sapiens
Source: Harmonizome dataset GO Biological Process Annotations
Set type: biological process
Association: gene-biological process associations from curated gene annotations
Measurement: association by literature curation

Genes (7):
SLIT3, SEMA3F, NRP1, NRP2, SLIT2, SEMA3A, SLIT1

Gene set: axon extension involved in axon guidance
The long distance growth of a single cell process, that is involved in the migration of an axon growth cone, where the migration is directed to a specific target site by a combination of attractive and repulsive cues. (Gene Ontology, GO_0048846)
Link: http://amigo.geneontology.org/amigo/term/GO:0048846
